GO term: translation at postsynapse
Species: Rattus norvegicus
Database: Gene Ontology annotations
Description: Translation that occurs at the postsynapse.
Identifier: GO:0140242
Parent terms: is a translation at synapse
Aspect: biological process
Evidence codes: IDA direct assay; IEP expression pattern; ISO sequence orthology; NAS non-traceable author statement

Genes annotated directly (6):
- Eef2 (eukaryotic translation elongation factor 2): involved in, IDA (occurs in glutamatergic synapse; occurs in hippocampal formation) PMID:20427644; IEP (occurs in glutamatergic synapse; occurs in hippocampal formation) PMID:20427644
- Rpl11 (ribosomal protein L11): involved in, NAS PMID:15020595
- Rpl18 (ribosomal protein L18): involved in, NAS PMID:15020595
- Rplp0 (ribosomal protein lateral stalk subunit P0): involved in, NAS PMID:14532281
- Rps13 (ribosomal protein S13): involved in, NAS PMID:15020595
- Rps27 (ribosomal protein S27): involved in, ISO
